GO0035014 phosphatidylinositol 3 kinase regulator activity
Rattus norvegicus, miEAA, miRWalk GO mature

microRNAs (1):
rno-miR-146a-5p
